Organism: Aspergillus nidulans FGSC A4
Source: Gene Ontology annotations
Aspect: biological process
Evidence codes: IEA electronic annotation

Genes annotated directly (1):
- hulA: involved in, IEA

GO term: regulation of tRNA processing
Any process that modulates the frequency, rate or extent of tRNA processing.
Identifier: GO:2000235
Synonyms: regulation of tRNA maturation
Parent terms: is a regulation of gene expression; is a regulation of tRNA metabolic process
Regulates: regulates tRNA processing
